# U5 snRNP (GO:0005682)

Organism: Danio rerio
Source: FishEnrichr library GO Cellular Component 2018
Set type: genes annotated to a Gene Ontology cellular component

Genes (13):
snrnp200, txnl4b, prpf18, snrpd3, snrpe, snrpd3l, prpf8, snrpd1, snrpg, cd2bp2, txnl4a, snrpd2, snrpb
